Organism: Mus musculus
Source: Rat Genome Database disease ontology annotations
Evidence codes: IAGP association of genotype and phenotype; IDA direct assay; IEP expression pattern; IMP mutant phenotype; ISO sequence orthology

Genes annotated directly (27):
- Abcg2 (ATP binding cassette subfamily G member 2 (Junior blood group)): IAGP from MouseDO; ISO from CTD PMID:21821808
- Aldh16a1 (aldehyde dehydrogenase 16 family, member A1): ISO from CTD PMID:23348497
- Apln (apelin): ISO from CTD PMID:30710622
- Apoe (apolipoprotein E): susceptibility, ISO PMID:15713714
- Clcn5 (chloride channel, voltage-sensitive 5): ISO from ClinVar
- Cubn (cubilin): ISO from ClinVar
- Gnas (GNAS complex locus): ISO from ClinVar PMID:21525160
- Havcr1 (hepatitis A virus cellular receptor 1): ISO PMID:23673972
- Hmbs (hydroxymethylbilane synthase): ISO from ClinVar PMID:25741868
- Hprt1 (hypoxanthine phosphoribosyltransferase 1): ISO from CTD PMID:23348497
- Ins2 (insulin II): ISO PMID:19033255
- Jak2 (Janus kinase 2): treatment, ISO PMID:23442673
- Lcn2 (lipocalin 2): ISO PMID:23673972
- Phkg2 (phosphorylase kinase, gamma 2 (testis)): ISO from ClinVar PMID:25741868
- Poc1a (POC1 centriolar protein A): ISO from ClinVar PMID:25741868
- Ren1 (renin 1 structural): ISO from ClinVar
- Slc22a1 (solute carrier family 22 (organic cation transporter), member 1): treatment, IDA PMID:21154198; IDA PMID:21909718
- Slc22a2 (solute carrier family 22 (organic cation transporter), member 2): ISO PMID:15748710 | treatment, IDA PMID:21154198; IDA PMID:21909718
- Slc2a9 (solute carrier family 2 (facilitated glucose transporter), member 9): IAGP from MouseDO; ISO from CTD PMID:18989453
- Slc5a8 (solute carrier family 5 (iodide transporter), member 8): ISO from CTD PMID:20589576
- Stat3 (signal transducer and activator of transcription 3): treatment, ISO PMID:23442673
- Tgfb1 (transforming growth factor, beta 1): ISO from CTD PMID:36850003
- Tlk2 (tousled-like kinase 2 (Arabidopsis)): ISO from ClinVar PMID:25741868
- Umod (uromodulin): ISO from ClinVar PMID:12414825
- Uox (urate oxidase): IAGP from MouseDO
- Urah (urate (5-hydroxyiso-) hydrolase): IAGP from MouseDO
- Xdh (xanthine dehydrogenase): ISO from CTD PMID:29071757 | treatment, IEP PMID:26197582; IMP PMID:22856880; ISO PMID:22436129; 1 more

Further genes annotated to more specific terms (10):
- Sec61a1 (SEC61 translocon subunit alpha 1)
- Hnf1b (HNF1 homeobox B)
- Park7 (Parkinson disease (autosomal recessive, early onset) 7)
- Sars2 (seryl-aminoacyl-tRNA synthetase 2)
- Abcg5 (ATP binding cassette subfamily G member 5)
- Gata4 (GATA binding protein 4)
- Prkag2 (protein kinase, AMP-activated, gamma 2 non-catalytic subunit)
- Apoa4 (apolipoprotein A-IV)
- Muc1 (mucin 1, transmembrane)
- Pax2 (paired box 2)

Disease: hyperuricemia
An acquired metabolic disease that has material basis in an abnormally high level of uric acid in the blood.
Identifier: DOID:1920
Synonyms: blood urate raized; uricacidemia
Parent terms: is a acquired metabolic disease; is a Pathologic Processes
Child terms with annotated genes: autosomal dominant tubulointerstitial kidney disease (11); HRPT-related hyperuricemia (2); HUPRA Syndrome (1)
